Organism: Drosophila melanogaster
Source: FlyBase gene groups

Members (2):
- fzo (fuzzy onions)
- Marf (Mitochondrial assembly regulatory factor)

Gene group: Mitofusins (MFN)
Identifier: FBgg0000715
Parent terms: subgroup of Gtpases (GTPASE)
